Organism: Homo sapiens
Source: miEAA, GO Annotations indirect mature

microRNAs (10):
- hsa-miR-10b-5p
- hsa-miR-93-5p
- hsa-let-7b-5p
- hsa-miR-99b-5p
- hsa-miR-484
- hsa-miR-615-3p
- hsa-miR-10a-5p
- hsa-miR-23b-3p
- hsa-miR-30a-5p
- hsa-miR-1296-5p

microRNA set: mannose metabolic process (GO:0006013)
